Organism: Mus musculus
Source: Gene Ontology annotations
Aspect: cellular component
Evidence codes: IBA biological aspect of ancestor; IDA direct assay; IEA electronic annotation; ISO sequence orthology

Genes annotated directly (4):
- Fas (Fas cell surface death receptor): part of, IDA PMID:20935634; IBA; ISO; IEA
- Fadd (Fas associated via death domain): part of, IBA; ISO; IEA
- Casp8 (caspase 8): part of, IBA; ISO; IEA
- Cflar (CASP8 and FADD-like apoptosis regulator): part of, IBA; ISO; IEA

GO term: CD95 death-inducing signaling complex
A protein complex formed upon binding of Fas/CD95/APO-1 to its ligand. The complex includes FADD/Mort1, procaspase-8/10 and c-FLIP in addition to the ligand-bound receptor.
Identifier: GO:0031265
Synonyms: CD95 death-inducing signalling complex; CD95 DISC; Fas death-inducing signaling complex
Parent terms: is a death-inducing signaling complex
